Katanin complex
Homo sapiens, Enrichr library Jensen COMPARTMENTS

Set type: proteins located in a subcellular compartment
Resource: http://compartments.jensenlab.org/

Genes (62):
RIC1, NDE1, NIN, CAMSAP2, MAP6, DYRK1A, CHMP1A, LRRCC1, KATNIP, AAAS, PAFAH1B1, NCAPD3, CLASP1, TUBE1, PPP4C, KATNAL2, HDAC6, SP3, ADNP, FOLH1, ELP3, HYDIN, CAMSAP3, OMA1, AURKA,
CLASRP, CDK1, NGDN, CRIPT, MAP2, POC1A, GPHN, MKLN1, TCOF1, CHMP2A, LECT2, IFT74, KATNB1, ATL1, CKAP5, SPAST, NDEL1, NUBP2, MAP1B, KATNA1, TPX2, UBE3A, VPS4B, NOLC1, TACC3,
SNX15, CSAD, NUBP1, FIGN, MEI1, MAPT, ARL13B, KIF23, CLIP1, ATAT1, SSPN, LZTS2
